decreased size of the myocyte
Xenopus laevis, Xenbase phenotype annotations

An abnormal reduction in the size of the myocyte.

Identifier: XPO:0128505
Synonyms: abnormally small myocyte

Genes whose perturbation gives this phenotype (2):
- myod1.L (myogenic differentiation 1 L homeolog): morpholino injection PMID:22954963
- myod1.S (myogenic differentiation 1 S homeolog): morpholino injection PMID:22954963
